Signature: HeadandNeck_Thurlow10_31genes
Species: Homo sapiens
Database: GeneSigDB
Description: Supplementary Table 3
Tissue: Head and Neck Cancer
Study organism: Human
Platform: Agilent_Human1_cDNA
Source paper: PMID 20458058, TableS3a1

Genes (30):
APOBEC1 COL11A1 COL3A1 COL4A2 COL4A6 COL5A1 COL5A2 DGUOK FLT1 IBSP ITGA3 ITGB4 ITGB6 LAMA1 LAMC2 MAL MET NET1 OR3A2 PDGFC PGF RORB SERPINA5 SPP1 TCL1A
TFG VAV2 VEGFC ZBTB39 ZEB2
